# ventrolateral part of VMH

Organism: Mus musculus (genes given as human orthologs)
Source: Harmonizome dataset Allen Brain Atlas Adult Mouse Brain Tissue Gene Expression Profiles
Set type: tissue
Association: gene-tissue associations by differential expression of gene across tissues
Measurement: gene expression by in situ hybridization

High expression (1366):
RNF138 ZFP64 FAM217A CFD PCYOX1 MAIP1 GLOD5 DDX55 TOP3B PGR MEOX2 MRGPRX2 TMEM248 CCDC8 SEZ6L TUB GGCX BRD1 OPRL1 RRH LARS2 MKNK1 TNRC6A CIAO1 NOP56
SSBP4 DISP3 ZSCAN10 RABL2A ALOX12B NPY1R MAPKAPK5 CRYBG2 RPS19 ALPK3 CORO1C HEATR1 TMEM107 SLC2A4 MAJIN VPS53 RP1L1 GPR35 AGL CRX HOXD10 XPC NUP58 ALOX12 NT5DC2
ZDHHC20 TUBG2 VTI1B POMC TCEA2 SNX3 AGRP DDX39B PCTP AFF4 LIN28B PHTF2 UCK2 ATG16L2 GCC1 KLK3 BARX2 ETS2 MARCO KCNV2 TDRD3 PSME3 RHBDD2 SCARB2 GGA2
TAF9B PPCDC RNPS1 EARS2 PRPSAP1 ESYT3 USP27X EIF3M MARS1 NLRP5 CTNS ACP1 CDHR2 VMA22 CHD2 ACP2 RIPK3 NOC2L FOXJ3 ZBTB12 EIF4A2 CIZ1 FEZF1 EIF4E3 PRG3
WASHC4 DNAAF2 NIPSNAP3A RESP18 PRPSAP2 P2RY6 SPEM2 AXL ACP3 TMPRSS11D PCDH17 SMC5 SMIM14 TXNDC5 NXF1 MRPS5 VPS37C PAPSS1 MORF4L2 MORN1 FAM32A AR HNRNPM CLRN3 ADISSP
TUT1 ATG10 TP53RK GPRASP3 SRBD1 HEMGN CHD4 MYO1F GUCD1 HOOK3 ERP29 TOMM20 TNPO3 SSR3 SERPINA3 PJA1 C19orf53 MCMDC2 TOP3A PES1 TMEM161B ISL1 CCDC138 C12orf56 VAV1
RPN2 LOC101929327 ISYNA1 SPRYD4 ANKS6 CLBA1 MTF1 LRRN4CL HES1 ARHGDIA INTS3 SFPQ FIBP PCSK1N TSLIG3B BATF3 SMTN SCN7A STMN3 CENPQ ENTPD6 ASCC2 CCL2 RPL30 SPACA4
VGF P3H4 CSPG5 MTRF1L MTM1 DHCR7 CSNK1E RPS21 DHX34 FAM162B MTIF2 MATCAP2 ARHGAP36 ANAPC5 C10orf88 B4GALT3 ATOH1 MDFI FGD6 CANX MOSMO VAT1 GARNL3 PHC3 ZNF8
ARR3 METTL2A SLC22A13 MOB3B GPS1 IGF2BP1 ANAPC4 NR5A1 KEAP1 DERA PIGL AARSD1 USP1 KIF17 ARPC1A MLC1 LRPAP1 FBP1 KPRP ZC2HC1B SET GNPAT VIL1 TMEM89 TMEM209
NYNRIN RPS26 CNOT6L ARMC8 GRAMD1A ADPRH MRPL24 RAX FGL1 TXNDC11 PSD SLC6A6 GLYR1 ULK3 DNASE2 PRND MPO DRAM1 ALDH9A1 RPS15 CRTC3 NDUFS3 CINP ZFYVE27 WNT8A
RHOF CCDC15 TIMCC DCAF12 LRRC40 ITGB5 RPN1 CASTOR1 PNMA8B METTL21A TRIM28 POLR1D TRIP4 SPMAP2 TOM1 OXLD1 CPT1B EP300 VPS11 CBX5 RBBP9 SDC4 CELSR3 TMEM208 STARD7
SMTNL2 PLAGL1 SLC26A8 TOMM6 SIGIRR KERA TBC1D10A NR3C1 AMIGO2 ENPP1 TMEM179 ALKBH3 SETDB2 CACUL1 EGF FUBP3 F3 LRRC45 TCEAL6 TMEM175 SIX1 ATPAF2 SGPP1 HAUS8 PAK3
UBE2Q2 LANCL1 CDK5R2 SLC5A3 BRWD1 STARD3NL TYR ADCY6 MYL12B RPL5 NIT2 ACCS SYNGR3 ABCC9 CSTA GNL2 SELPLG E2F1 MMP7 SETX ENO4 PLIN5 CFAP68 LMAN2L PRSS50
DLX1 PDIK1L HDGF GALNT1 PECR PRR5 EIF4A3 RAD51B MANSC1 EID2B RAB27B PRKG2 UBE2A ARMC10 HNRNPD SSH3 KANSL1 ERLIN2 VCPKMT CRP LRRC8D CCDC6 CDC73 NLE1 PPY
RUNDC1 ACSL1 KCNMB1 MBD6 TBC1D10C ISCA1 CYBB MC3R MIER2 TEX28 PLSCR1 ISLR CYP26A1 COX7A2 FNDC7 NSUN2 FCER1G ADCYAP1 LRRC10 RCAN1 CUL4A PNN GNB3 MKLN1 HYAL1
SHCBP1L RAB27A AP4M1 PARP8 RECQL5 IFIT1B PLCD1 WBP1 COLEC11 EMC3 SPATA4 ZNF263 S100PBP PHOSPHO2 BMP15 PEG10 NUDCD2 STAT5B SLC5A2 B3GALNT1 CDK5RAP3 MCFD2 FGF23 EFNA5 RPS25
CXCL17 CNPY4 CD4 INSL5 MYG1 POLR2C SESN3 NCSTN BTLA CYB561D2 N4BP2L2 GALR1 L2HGDH GABRB1 CYP1A1 GPR85 OXNAD1 MGAT1 FLNA RPP21 WDPCP RFX1 CRYGS SST GTSE1
LYSET TIMM50 DUSP26 MPZL2 KCNK2 CPNE3 PRMT6 EMC6 IDO1 BCAT2 DHFR PPP4C JAM2 UCKL1 CCNB2 PLEKHA3 DENND10 RFC4 STAT3 GTF2H1 RBM17 ZG16 CISD2 PARM1 LRRC2
GRHL1 MKI67 MROH7 BEGAIN UGT1A3 GNAZ ARL6 DPH6 CIAO3 MEPCE KLHL5 TMED4 ADGRL2 PCBD2 TNXB OSGEP MAGEL2 HERC1 TOR1A TTC24 TMED3 PACRGL FAIM2 RIIAD1 OTOR
RNF121 RIPPLY3 CDH13 CD3G SIGLECL1 NXN DCAF12L2 TEAD2 SCARA5 CFAP418 GCNT1 KICS2 ADAMTS3 GK2 ANKS3 RNF139 NME8 CPA1 PDIA2 RPS7 CD96 CIRBP CTSS PLSCR4 SOCS2
COL19A1 HCK ACSS1 ILKAP TMEM190 C1QTNF2 LZTFL1 CAAP1 ASB4 CD2AP SIRT4 SLC35A3 NAA80 DYRK1B ZBTB11 MYCBP2 MTMR10 NLRX1 CLDN4 ARL10 PAFAH1B2 PGM2 MAGEB16 RSU1 CMTM8
MPG KIF15 DCBLD1 KDF1 TOR2A TOR4A CETN3 CMSS1 TMC4 GAS1 ARHGAP24 ANGEL2 ADGRL3 BAIAP2L2 DCLRE1B NXPH3 ANKS4B GPX3 RANGAP1 GPR62 POLR3C TBXAS1 RXRB GBA2 TSLP
TMEM80 APPBP2 SETD1A CD8B CARMIL3 PFKL RPS24 ANKRD29 AKAP3 GRB10 CD1D ASB5 KHDRBS2 ABHD16A RNF170 RGS3 EIF2B2 FCRLA LMAN1L CXCL13 RALGPS2 MICAL3 CTDSPL2 AEBP2 FABP3
CMTM4 EXOC3L2 EIF3I SPEF1 NR2E3 N4BP2L1 SLC16A14 NAGA CLDN22 CFAP58 P3H3 JAG2 AGPAT5 FAM219B MAEL EGLN2 SFXN2 SLC66A2 OR4B1 SLAMF7 TIMM10B FANK1 PRRC2C DDRGK1 ENKD1
ING4 RMDN2 TSR3 TRIM25 FHAD1 DNAH1 TAPBPL CA3 PODXL2 MTTP RPL37A TCEA3 PCDHB14 G6PC1 ANO1 NDUFV3 SEMA5A LRRD1 SNU13 B4GALT4 DLX3 FBLIM1 ZNF2 MAGED2 NAGS
PTDSS2 HTR3B LCN2 SIX3 ADTRP DPM3 CCDC77 CUL7 HDC CHAD SLFNL1 TOX4 IPO4 SLPI FAM53A RPS23 FLOT2 TMEM128 RSPH4A CPSF4 KAT8 MLANA EIF6 PARD6G TMEM186
TYK2 SNX11 PLA2G2C FAM227A PIK3C2G KIF18A REEP6 SPEF2 OMP FOXD4 STX3 SLC17A2 TMEM38B RAD51AP1 HACD4 NECTIN2 TXN2 COQ8B HES7 GOLGA5 SLC39A8 CNPY3 KIDINS220 UCP2 SMG5
EMCN CROCC RNASE10 TRIM39 TMEM121 ADAMTS8 WNT6 FBXL4 PLA2G5 USP16 CAV3 USE1 RPS16 MC4R KMO PTPRO VKORC1 CALB1 PTBP1 PSMB10 EPCIP DNAJC16 TRIM27 SPINT2 SDHAF2
SLC35F6 DPYD DNAJC11 SERP1 DMBT1 SELL FBXO8 DPF1 TMC6 DNAJC24 KIN GLMP CMBL CFAP410 SOCS4 EXOSC7 MCPH1 ZCCHC12 LIG1 USP11 RPS6KA6 SYAP1 HLA-DQA1 TRAFD1 SQSTM1
PITHD1 COL4A3 THAP1 TRIR TBPL2 PSMG2 GABRQ P4HTM GOLPH3L ME2 GDPD2 LAT CDRT4 ATP1B1 SCAMP4 UGT2B10 RTCB VILL RNF180 GSTP1 ITGA10 COG2 ENOX2 OR8I2 LGALS2
PRKAR1A MS4A8 EPN2 MACIR PLXNC1 ACTL7B SDS DEPDC7 CCS PNMT ETFDH ATAT1 MIOX GALNT16 IFT81 PCDHGA12 TMEM176A ZNF512B AIMP2 PHETA2 ZMYM5 FAM193A TMEM171 ZFYVE19 USF1
SPATS2 ART4 MED27 MFSD6L WDR77 ESRP1 PELO MRPL43 TM9SF1 HNRNPH3 CHAF1A MKRN1 LAMA4 CCDC28B SP7 PM20D1 SNTG1 FASLG SDC2 ANKRD10 CDH2 ZHX2 ADAMDEC1 DLX4 NUPR1
RDH16 SLAMF1 ATG7 FAM161B IL13RA1 FADS1 CRLF2 ZNF354A DDOST CYB5B CD109 GNMT PRNP LSM14A FCGR2A EDDM3B GTF2A1L CLEC7A BEX3 MATR3 CD86 URI1 PLA2G15 PSAP FXYD1
MAPK12 FGG CYP21A2 ATF3 NOP58 CMTR1 RAD1 YTHDF2 PAPOLA FMNL3 SPATA9 GTF2I FASTKD5 RNASE1 PIK3IP1 PTS BRD3 METTL18 TOR1AIP2 SLC38A10 MATN4 ERN1 CORIN TRIM63 LIN54
MEST SERPIND1 BRD8 SWI5 ZNF623 RBL1 SGCZ BAZ2B DNAJC17 RPL8 ABHD5 AUP1 BIRC5 SLIT2 FRG1 COMMD3-BMI1 FLT1 FBXL13 E2F3 GALNS NKG7 TRMT2A GANAB XXYLT1 CMC2
ARPC1B ITGB1 OTP BYSL OSTC RPS12 GJB2 DAXX USB1 SLC67A2 NLRP9 WASHC1 ITGAL MCM3 SLC35A1 HSF2 NUF2 ARHGDIG RTL3 ZC3H8 RBM12B ASPDH DVL1 HBS1L NCOR1
BSPRY UQCRQ PRPF3 KCNIP1 ZSWIM9 NOP16 IFT27 SLC9A6 HDGFL3 GHRH DDX49 ZSWIM3 KLHL36 PARD6B MAP2K1 BCL2L10 POLD2 UNG TPPP3 SEC16A NEU3 CMPK1 PLEKHF2 NCOA3 CCN4
LAMB2 BICC1 OTOL1 DDX5 FAM199X RANBP10 UTF1 GDPGP1 RHBDL1 ALDH18A1 UBL5 SENP7 LAT2 RER1 NENF MOSPD3 AOX1 CCNB1 INMT RPL3L HMOX2 COMMD10 NAT8 NPFFR2 GSTA3
RSPH6A TET2 STON1 SPATA24 DHRS11 CCNE2 BCS1L GATA5 CCDC137 SENP6 COPZ1 NMRK1 MAPK8IP3 APOC2 GJB5 SMC1B HINFP ZNF846 TMEM176B RTL8B THOC1 HM13 SGCE CREB3L3 EPYC
RPS28 CDKN2C LRRC42 MEGF8 ARG1 ARHGAP33 ALKBH8 MAP3K1 ITK TSLIG2 SLC25A35 UGT3A1 FRZB CLCC1 CD200 FAM149B1 LRRC58 TMEM219 PCDHB2 SFSWAP FOXJ2 GDF15 FASTKD4 SLC38A5 ZDHHC12
GLO1 LZTS3 COL2A1 NAB2 PWP1 LIN9 SDF4 B3GNT4 DCDC1 UBE3A TOR1B TENT5A TMEM220 ECH1 SBNO2 IMPG1 STRIP1 FOXM1 TEFM DRC4 ZNF32 SAV1 OR4K1 HMGB4 LY6D
CWC15 FNDC9 SRSF9 HSD3B1 DERL3 TMEM266 PPIH TFAP2D MRPL32 CFAP52 HORMAD2 CDC42EP5 EPPIN-WFDC6 IL17B MUC13 MESD MIA2 TLR6 MYOZ1 TNFRSF11B CPSF7 POLQ ZDHHC4 CYP24A1 SURF4
MAP3K20 LOX IGF2BP3 CEP68 MGARP PTH IL34 LONRF3 AMACR ODF2L RPP40 HORMAD1 ABHD14B TARS1 TMEM218 TNK1 INHBC DYRK1A BEST2 CDK20 CD63 IDNK HSD17B10 RHPN1 MGST2
DLK1 TRANK1 GASK1A CA8 MEI1 ARF6 PDZRN4 ATXN10 LIME1 DCAF7 PILRA JADE1 PADI6 PFDN4 GBA1 ASGR2 CRIPTO MBOAT7 LY9 DCPH1 MATK DCP1B CPA4 DND1 NCK2
PTRH2 USP21 MRPS23 ERP44 VPS13C CAPNS1 SPMIP5 APOA1 ECE1 SLC49A4 FBXO4 GTF2A2 RPL14 LCA5L CAV1 RAD54B MACROD1 UBP1 RBM4 MFAP2 MACROH2A1 INTS4 C1GALT1 ZHX1 ZNHIT2
TMEM14C TNPO1 LCOR THBS3 NUCB2 PANX3 ITIH3 HSPA4 SNAI3 FBXL20 MXD3 LEPR BET1L C19orf47 TNFRSF8 LTB4R AADAT HARS2 NUP43 IL27RA ZMYM6 LPAR4 THNSL2 DDI2 MED7
PNLIP CHTF18 GPC3 XDH RIMBP2 TNFAIP3 RASSF1 TATDN2 MBNL3 OR13J1 DYNC2H1 IGSF23 TRMT11 GPC4 EGFL7 SLC5A11 CYP1B1 MORN3 APLF CHMP4C LYZL1 ANGPT1 USP15 SOX12 PDYN
ITGB6 C10orf71 CA4 CD79A RUFY2 DAAM1 SCYL1 EFHB RCCD1 PABPC4 DNAI4 AP1S1 FOXB1 GPR156 CASP7 ADAMTS18 STK11IP HACL1 MTPN EXOSC5 C3orf52 C22orf23 REV3L TCAF1 TFCP2
ADAT2 SIL1 MOB3A GNB2 MTARC1 COL9A1 MOGAT2 RTP2 COL25A1 SCG5 DLL4 GPX8 AVPR1A SEPTIN12 SEBOX NOL11 CYB5D1 VWA5A ERG BCL3 CACNA1H GPHN RIOX2 SSR1 ORMDL1
MNS1 MAPK3 PSMG3 SPON2 METAP1D BAG2 AIMP1 UGT2B28 ISY1-RAB43 CYP2E1 NRARP CEP41 EBP CXCR2 SRMS BAIAP2L1 CNIH2 AMFR GLE1 DHX57 ZNF24 WDR72 PPM1M PSMB4 SLC25A32
DRC10 SCG2 RCC1 PLK4 KTI12 ADCK5 SSBP1 ZNF622 AIF1L GHRHR RAB17 ARVCF ACRV1 SYTL5 GEMIN4 CHAC2 ENTPD2 COMMD8 REXO2 GPT FBXL5 CHPT1 SOX13 DEGS2 EPOR
DONSON TMBIM6 EGFL6 IST1 SIRT3 EPB41L4B PRKCSH COQ7 WDR59 KIAA0930 OXT IL1RAPL1 ADH7 FSHB G3BP1 DUOXA1 NUBP2 HAT1 FCHO2 PELI2 MRGPRE KASH5 SDCBP TMEM183A SERPINF2
GTF3A WBP2NL C8orf33 MIA SLC46A1 FBXO17 RAMP2 PAGR1 GRAP2 NUDT16 TP53BP1 NR1H3 TLE2 DERL2 BTNL2 SMPD2 BHLHE23 PSMB8 DNAAF5 PKHD1 RNF40 C14orf119 SNRPA1 CPN1 THAP2
ECEL1 NFYC ALPK1 KCNH8 RABEP2 LYRM2 AAMP DCDC2 ZFP42 RBBP8 TMEM67 ECHDC1 PDLIM7 PDILT SOX4 PPM1G PNMA3 DOP1B SERPINA1 GSTM4 GET1 LGALS12 CELF4 ADAM30 NAPRT
EID3 MSRB2 PHF3 ADCY7 PPP1R9A FBXO32 OR4M1 QRFP EMP3 LUC7L KCNC4 MTCL1 PELI1 EVX1 ISG15 CLDN7

Low expression (256):
ARPC2, SHROOM2, PRPF40B, PPP2R1B, GALNT6, TCHHL1, TLK2, DDX25, C18orf54, MCU, TSEN15, TRIM37, NAA50, INPP5J, FMR1, KDM3B, AFAP1, NEURL1B, LRIG2, CACNG7, PAX5, CHST9, ASAH2, PANX2, COG4,
MBD3, SERPINF1, CAP2, CDH19, IFNA4, POLR1E, ST13, MEIS2, KHDC4, TMED5, TBC1D5, KIT, ZBTB17, TMEM98, DENND6A, ADPRHL1, CHLSN, QRSL1, HNRNPL, CRPPA, PTPRE, PDZD7, PIP4K2C, MPHOSPH9, MEDAG,
TAF1B, GID4, CPEB3, LIN7A, ADGRE1, TP53INP2, CNOT11, YWHAG, NCOA1, MFAP3L, OXR1, ACBD5, GUCY1A2, SYNDIG1, HEATR3, PC, NKIRAS1, TDP2, DIAPH3, DOCK9, TULP1, RCBTB1, FGF5, ERRFI1, MRPL54,
MED16, TECPR2, ASB13, TREX2, STRIP2, AARS1, EZH2, FABP2, PDE12, NMNAT2, ADAMTS4, CSNK1A1, CEL, KLK14, KLRD1, C15orf61, COX14, IL17A, DCAF6, PSMB3, RGS7BP, CDK11A, STAM, RMP64, STK39,
JPT2, PDS5A, STARD6, C18orf32, MRPS18A, SMIM12, MAP3K13, TMTC2, GSG1L, TLCD2, RAB11B, SGCA, MGST3, NGRN, COQ9, HMX2, PPP3R2, CCDC39, MDFIC, INSIG2, SORD, ZNF397, GNAT3, PROS1, SPHKAP,
RTN4R, TAS1R3, RPS19BP1, RBM3, APOL2, MAX, PPP1R1B, ADCK2, KLHL38, PYGO1, JMJD6, FBXW7, MINDY3, C11orf87, POFUT4, TECRL, EHBP1, PISD, CKM, SPSB3, ASXL1, MLLT10, RPGRIP1, COPZ2, TRIM14,
CFAP57, PIGM, UNC79, MROH6, CD207, SFXN4, PRRT3, SURF1, TMEM26, PPTC7, PCDHA13, SLC25A13, GRAMD1B, IL13, YBX2, CHM, KMT2A, ZKSCAN3, AIFM1, PAXBP1, PSIP1, CXXC5, SNX24, ALLC, CEP76,
EIF1AY, ZNHIT1, SNAPC4, MYO18A, ANKS1A, PSMC1, TNKS, GPR158, AHCYL1, TIMM10, RNF145, AOC2, HAAO, ERCC1, UGCG, RHOT1, UBASH3B, ST3GAL6, RRM2, TIPARP, MSANTD4, HOXB5, FN3K, PTPN4, LHPP,
ITGBL1, SEMA6C, NRIP3, PIGO, ST3GAL5, STAR, AKAP7, ASB10, MROH1, P2RX7, RASSF3, SUPT16H, PCDHA6, CORO6, PSME4, RPF1, OSBP, CDK16, E2F8, PITRM1, RYR1, SNX17, MRPL58, PURB, VWC2L,
SCN8A, UQCRHL, COX6A1, DPY19L1, ATP5MK, HSD17B7, TFF1, FGF21, UGGT1, DNPEP, WARS1, TM2D1, MDGA1, EXTL2, CCDC88A, CHRNG, NCAPD3, RASSF5, MMGT1, STMN2, BLTP1, TBL1XR1, CENPU, GALR3, RNF122,
SDR9C7, OR52B2, TJP1, SFMBT1, TRAPPC3, TBC1D9
